Factor: Ncl (nucleolin multifunctional protein)
Species: Mus musculus
Database: ChIP-Atlas target genes
Method: ChIP-seq peaks within 1 kb of the transcription start site, averaged over public experiments; at most 1,000 genes are listed

Genes ranked by mean peak score (5):
Dux, 2610042L04Rik, Trp53, Rarb, Dnmt1
